Organism: Homo sapiens
Source: Harmonizome dataset ENCODE Transcription Factor Binding Site Profiles (part 1 of 2)
Set type: transcription factor binding site profile
Association: gene-transcription factor binding site profile associations by binding of transcription factor near transcription start site of gene in cell line
Measurement: transcription factor DNA-binding by ChIP-seq

Genes (4286):
AAGAB, AAK1, AAMDC, AAR2, AARS2, AARSD1, AASDH, AATF, ABCA15P, ABCA5, ABCB6, ABCB8, ABCC10, ABCE1, ABCF2, ABHD11, ABHD12, ABHD17B, ABHD5, ABT1, ABTB2, ACAD10, ACAD11, ACAD9, ACADSB,
ACADVL, ACBD5, ACBD7, ACD, ACIN1, ACKR3, ACLY, ACOT8, ACOX1, ACOX3, ACP3, ACP6, ACSS1, ACTB, ACTG1, ACTL10, ACTMAP, ACTN1, ACTN4, ACTR1B, ACTR2, ACTR6, ACTRT3, ACVR1, ACVR2B,
ADAM17, ADAM8, ADAMTS17, ADAR, ADARB1, ADAT1, ADAT2, ADCK1, ADGRE5, ADGRF4, ADGRG6, ADISSP, ADK, ADO, ADPGK, ADPRM, ADRM1, ADSL, ADSS2, AEN, AFF4, AFG2A, AFMID, AFTPH, AGA,
AGFG2, AGL, AGO2, AGPAT3, AGR2, AGR3, AHCTF1, AHCY, AHI1, AHI1-DT, AHNAK, AHNAK2, AIMP2, AJUBA, AKAP1, AKAP10, AKAP11, AKAP8L, AKAP9, AKIRIN2, AKR1A1, ALAD, ALDH3A2, ALDH6A1, ALDH7A1,
ALDOA, ALG10, ALG13, ALG3, ALG8, ALKBH1, ALOX12P2, ALOXE3, ALS2, AMD1, AMDHD2, AMIGO2, AMN1, AMOTL2, ANAPC1, ANAPC10, ANAPC13, ANAPC15, ANAPC16, ANAPC2, ANAPC5, ANAPC7, ANKEF1, ANKHD1, ANKHD1-EIF4EBP3,
ANKIB1, ANKMY2, ANKRA2, ANKRD1, ANKRD11, ANKRD12, ANKRD13A, ANKRD13D, ANKRD17, ANKRD18A, ANKRD2, ANKRD28, ANKRD37, ANKRD39, ANKRD40, ANKRD42, ANKRD49, ANKRD50, ANKS1A, ANKS3, ANKZF1, ANLN, ANP32B, ANP32E, ANXA4,
ANXA7, ANXA9, AOPEP, AP1AR, AP1G1, AP2A2, AP2M1, AP3B1, AP3D1, AP3M1, AP3S2, AP4B1, AP4E1, AP4M1, AP5M1, AP5S1, AP5Z1, APAF1, APBB3, APEH, APEX1, APLF, APMAP, APOLD1, APOM,
APRT, APTX, ARAP1, ARB2A, ARCN1, AREL1, ARF4, ARF6, ARFGAP2, ARFRP1, ARHGAP1, ARHGAP12, ARHGAP19, ARHGAP19-SLIT1, ARHGAP27P1, ARHGEF1, ARHGEF17, ARHGEF26, ARHGEF26-AS1, ARHGEF28, ARHGEF6, ARID3B, ARID4A, ARID4B, ARIH1,
ARK2N, ARL1, ARL13B, ARL15, ARL16, ARL3, ARL4A, ARL6IP1, ARL6IP4, ARL6IP6, ARMC1, ARMC10, ARMC2, ARMC6, ARNT, ARPC1A, ARPC1B, ARPC5, ARPC5L, ARRDC1-AS1, ARRDC3, ARV1, ASB16-AS1, ASB3, ASB7,
ASCC1, ASF1A, ASF1B, ASH2L, ASIC3, ASNS, ASPHD1, ASPM, ASTE1, ASXL2, ATAD2, ATAD2B, ATAD3A, ATAD3B, ATAD5, ATF2, ATF4, ATF7IP, ATG10, ATG101, ATG13, ATG14, ATG16L2, ATG3, ATG4A,
ATG5, ATG9A, ATIC, ATL2, ATOSA, ATOX1, ATP5F1E, ATP5MF, ATP5MF-PTCD1, ATP5MG, ATP5MJ, ATP5MK, ATP6AP1, ATP6V0A2, ATP6V0B, ATP6V0D1, ATP6V0E1, ATP6V1C1, ATP6V1D, ATP6V1G1, ATP6V1H, ATPSCKMT, ATR, ATRAID, ATRIP,
ATXN1L, ATXN2L, ATXN7L3B, AUP1, AURKA, AURKAIP1, AURKB, AVL9, AXDND1, AZIN1, B3GAT3, B3GNT2, B3GNT6, B9D1, BACC1, BAG3, BAG5, BAMBI, BANF1, BARD1, BARHL1, BATF, BAZ1A, BAZ2A, BBOF1,
BBS4, BCKDHA, BCL2L1, BCL2L11, BCL2L12, BCL2L13, BCL2L2, BCL2L2-PABPN1, BCL7A, BCL9L, BCLAF1, BCS1L, BDNF-AS, BDP1, BET1L, BFAR, BFSP1, BHLHE40, BICDL1, BIRC5, BIRC6, BKGD, BLCAP, BLM, BLOC1S1,
BLOC1S1-RDH5, BLOC1S3, BLOC1S5, BLOC1S5-TXNDC5, BLZF1, BMPR1A, BMPR2, BMS1, BMS1P4, BNC1, BNIP1, BOD1, BOD1L1, BORCS5, BPIFA4P, BPNT1, BPTF, BRAP, BRCA1, BRCA2, BRD10, BRD3, BRD8, BRD9, BRIX1,
BRK1, BRMS1, BRWD1, BRWD1-AS1, BSDC1, BTAF1, BTBD1, BTBD10, BTD, BTG1, BTG2, BTRC, BUB1, BUB1B, BUB3, BUD23, BUD31, BYSL, BZW1, BZW2, C10orf67, C11orf24, C11ORF48, C11orf52, C11orf58,
C11orf68, C12orf57, C14orf119, C15orf40, C15orf61, C16orf46, C16orf95, C18ORF21, C19orf48P, C19orf73, C1GALT1C1, C1orf159, C1orf174, C1orf21, C1QTNF6, C21orf58, C2CD2L, C2CD3, C2CD4A, C2orf15, C2orf42, C2orf69, C2orf76, C3orf38, C4orf33,
C5orf22, C5orf34, C6orf120, C6orf141, C6orf52, C6orf62, C7orf57, C8orf44, C8orf44-SGK3, C8orf76, C8orf82, C9orf43, C9orf78, C9orf85, CAAP1, CABP1, CACTIN, CACUL1, CAD, CADM1, CAGE1, CALM1, CALM2, CALM3, CALR,
CAMK2G, CAMLG, CAMTA2, CAND1, CANX, CAP1, CAPN10, CAPNS1, CARF, CARMIL1, CARS1, CASKIN2, CASP8AP2, CAT, CBLL1, CBX3, CBX5, CCDC107, CCDC117, CCDC120, CCDC121, CCDC137, CCDC146, CCDC148, CCDC150,
CCDC157, CCDC18, CCDC186, CCDC191, CCDC25, CCDC28A, CCDC34, CCDC39, CCDC6, CCDC7, CCDC77, CCDC85B, CCDC86, CCDC9, CCDC90B, CCN5, CCNA2, CCNB1, CCNB1IP1, CCNB2, CCNC, CCND1, CCNE2, CCNG2, CCNK,
CCNL1, CCNP, CCNT1, CCNT2, CCP110, CCPG1, CCSAP, CCT2, CCT4, CCT5, CCT6A2P, CCT7, CD164, CD2AP, CD2BP2, CD55, CD58, CD63, CDC123, CDC20, CDC25A, CDC25B, CDC25C, CDC37, CDC37L1,
CDC42BPG, CDC42EP4, CDC42SE1, CDC45, CDC50B, CDC6, CDC7, CDC73, CDCA2, CDCA5, CDCA8, CDH26, CDIN1, CDK1, CDK10, CDK11A, CDK11B, CDK12, CDK19, CDK2, CDK20, CDK2AP2, CDK4, CDK5RAP1, CDK7,
CDKN1B, CDKN2C, CDKN2D, CDKN3, CDNF, CDR2, CDS1, CDT1, CDV3, CEACAM22P, CEBPB, CEBPZ, CELA2A, CELF6, CELSR1, CELSR3, CEMIP2, CENATAC, CENPA, CENPE, CENPF, CENPH, CENPK, CENPL, CENPN,
CENPO, CENPP, CENPQ, CENPT, CENPU, CENPW, CEP120, CEP15, CEP152, CEP164, CEP170, CEP170B, CEP192, CEP250, CEP290, CEP44, CEP55, CEP57L1, CEP63, CEP76, CEP89, CEP95, CEPT1, CERS5, CERT1,
CETN2, CFAP119, CFAP144, CFAP184, CFAP206, CFAP210, CFAP298, CFAP410, CFAP43, CFAP52, CFAP57, CFAP61, CFAP69, CFDP1, CFL1, CFLAR, CGB7, CGGBP1, CGN, CHAC1, CHAC2, CHCHD2, CHCHD3, CHCHD4, CHCHD7,
CHD2, CHD9, CHEK1, CHEK2, CHERP, CHFR, CHGB, CHMP1A, CHMP4B, CHP1, CHPT1, CHRAC1, CHTF8, CHTOP, CHUK, CHURC1, CHURC1-FNTB, CIAO1, CIAO3, CIB1, CIB3, CIDECP1, CILK1, CIP2A, CIPC,
CIRSR, CISD1, CIT, CITED2, CKAP2L, CKS1B, CKS2, CLASP1, CLASRP, CLCC1, CLCN6, CLCN7, CLDN12, CLDN24, CLDN3, CLDN4, CLDN7, CLEC16A, CLHC1, CLIC4, CLIP1, CLK1, CLN6, CLNS1A, CLPTM1,
CLPX, CLSPN, CLTC, CMC1, CMC2, CMSS1, CMYA5, CNBP, CNNM2, CNNM3, CNOT1, CNOT10, CNOT12, CNOT4, CNOT7, CNOT8, CNOT9, CNPPD1, CNPY2, CNPY3, CNPY4, CNST, COA1, COA4, COA5,
COA6, COA8, COBLL1, COG3, COG4, COG5, COG7, COG8, COIL, COLEC12, COMMD1, COMMD10, COMMD4, COMMD5, COMMD9, COMTD1, COPA, COPB2, COPE, COPS3, COPS4, COPS7A, COPS9, COPZ1, COQ10B,
COQ2, COQ3, COQ4, COQ6, COQ8A, COQ8B, COX10, COX11, COX20, COX4I1, COX5B, COX6C, COX8A, CPAP, CPEB2, CPEB4, CPLX2, CPNE1, CPNE3, CPNE9, CPPED1, CPSF3, CPSF7, CRCP, CREB1,
CREB3L4, CREBRF, CREBZF, CRELD1, CREM, CRKL, CRNDE, CROT, CRTC2, CRY2, CRYBG2, CRYM, CS, CSE1L, CSKMT, CSNK1A1, CSNK1G1, CSPP1, CSRNP1, CSRNP2, CST6, CSTF1, CT62, CTBP2, CTC1,
CTDSP2, CTDSPL2, CTNNA1, CTNNB1, CTNS, CTSA, CTSD, CTTN, CTU2, CUEDC1, CUL7, CYB561A3, CYB561D1, CYB5D1, CYB5D2, CYB5R4, CYC1, CYCS, CYP1B1, CYP20A1, CYP46A1, CYP51A1, CYREN, CYRIB, CYSRT1,
DAGLB, DALRD3, DAP3, DAPK3, DARS1, DARS2, DAZAP2, DBF4, DBF4B, DBI, DBNDD1, DBNL, DBR1, DCAF10, DCAF11, DCAF12, DCAF13, DCAF16, DCAF17, DCAF4, DCAF5, DCAKD, DCLRE1B, DCLRE1C, DCPH1,
DCTN2, DCTN5, DCTPP1, DCUN1D3, DCUN1D4, DCUN1D5, DDAH2, DDB1, DDB2, DDI2, DDIAS, DDIT3, DDIT4, DDRGK1, DDX1, DDX18, DDX19A, DDX20, DDX21, DDX24, DDX31, DDX39A, DDX39B, DDX3X, DDX41,
DDX46, DDX49, DDX5, DDX50, DDX51, DDX54, DDX55, DDX59, DDX6, DEF8, DELE1, DENND4B, DENR, DEPDC1, DEPDC1B, DEPTOR, DERL2, DGCR8, DHDDS, DHFR, DHFR2, DHODH, DHPS, DHRS1, DHTKD1,
DHX15, DHX29, DHX33, DHX34, DHX37, DHX38, DHX9, DIABLO, DIAPH1, DIAPH3, DIDO1, DIMT1, DIP2A, DIPK2A, DIS3, DIS3L2, DKC1, DKFZP434J0226, DKK1, DLAT, DLEU1, DLEU2, DLG1, DLG2, DLG4,
DLGAP5, DMAC2L, DMTF1, DMXL2, DNA2, DNAAF1, DNAAF10, DNAAF11, DNAAF2, DNAAF4-CCPG1, DNAAF5, DNAAF8, DNAH3, DNAH7, DNAI4, DNAJA1, DNAJA3, DNAJB1, DNAJB11, DNAJB9, DNAJC10, DNAJC13, DNAJC14, DNAJC16, DNAJC2,
DNAJC25, DNAJC25-GNG10, DNAJC27, DNAJC27-AS1, DNAJC30, DNAJC5, DNAJC7, DNAJC9, DNAJC9-AS1, DNMBP, DNTTIP1, DOCK4, DOK7, DOP1A, DPAGT1, DPCD, DPH1, DPH2, DPH3, DPH7, DPM1, DPM2, DPP3, DPP8, DPY19L4,
DRAM2, DRAP1, DRC10, DRC4, DRC8, DRC9, DRG2, DROSHA, DSCC1, DSE, DSP, DSTN, DSTYK, DTL, DTNBP1, DTWD1, DTYMK, DUS4L, DUSP1, DUSP10, DUSP18, DUSP23, DUSP28, DUT, DVL2,
DYNC1H1, DYNC2I1, DYNLRB1, DYNLRB2, DYNLT2, DYRK1A, DZANK1, DZIP3, E2F2, E2F3, E2F6, E2F7, E2F8, EAPP, EARS2, EBAG9, EBNA1BP2, ECE2, ECH1, ECI1, ECSIT, EDC3, EDEM3, EDRF1, EEA1,
EEF1A1, EEF1AKMT1, EEF1AKMT2, EEF1AKMT3, EEF1B2, EEF1D, EEF1E1, EEF1E1-BLOC1S5, EEF1G, EEF2, EEIG1, EFCAB11, EFCAB14, EFCAB6, EFHC1, EFL1, EFNA1, EGR1, EHD1, EHMT1, EIF1AD, EIF2A, EIF2AK3, EIF2B1, EIF2B4,
EIF2B5, EIF2S1, EIF3A, EIF3D, EIF3E, EIF3I, EIF3L, EIF4A1, EIF4A2, EIF4A3, EIF4B, EIF4E, EIF4G2, EIF4H, EIF5A, EIF5B, EIF6, EIPR1, ELAC2, ELAVL3, ELF3, ELK4, ELOVL1, ELP2, ELP3,
EMC1, EMC3, EMC6, EMC7, EMC8, EMC9, EMD, EME1, EMG1, EML6, EMP2, EMSY, ENDOV, ENO1, ENO1-AS1, ENOPH1, ENOX2, ENTPD5, ENTPD7, ENTR1, ENY2, EP400P1, EPB41L4A-AS1, EPB41L4B, EPC1,
EPCIP-AS1, EPHA4, EPHA7, EPHB4, EPN3, EPRS1, EPS8, EPS8L2, ERBB3, ERCC6L, ERCC6L2, ERCC6L2-AS1, ERG28, ERH, ERI1, ERI2, ERLEC1, ERLIN1, ERLN, ERMARD, ERP29, ERP44, ESCO1, ESCO2, ESF1,
ESPL1, ESR2, ESRP1, ESRP2, ESYT2, ETF1, ETFA, EWSR1, EXD1, EXO1, EXOC5, EXOC8, EXOSC1, EXOSC4, EXOSC5, EXOSC6, EXOSC9, EXTL2, EZH2, F7, FAABTP, FAAP100, FAAP24, FADD, FAF1,
FAHD1, FAM110A, FAM117B, FAM120B, FAM133B, FAM13B, FAM151B, FAM161A, FAM161B, FAM174A, FAM174C, FAM177A1, FAM201A, FAM216A, FAM219B, FAM222A, FAM227B, FAM24A, FAM24B, FAM24B-CUZD1, FAM32A, FAM3C, FAM91A1, FAN1, FANCA,
FANCB, FANCC, FANCD2, FANCF, FANCI, FANCM, FANK1, FARS2, FARSA, FARSB, FASTKD2, FASTKD3, FASTKD4, FAU, FBF1, FBL, FBP1, FBXL13, FBXL17, FBXL18, FBXL20, FBXL3, FBXL5, FBXL8, FBXO22,
FBXO24, FBXO32, FBXO33, FBXO36, FBXO45, FBXO48, FBXO5, FBXO8, FBXW2, FBXW7, FBXW9, FCF1, FCHO2, FDFT1, FDX2, FDXR, FEM1B, FEN1, FER, FERRY3, FEZ2, FGD6, FGFR1OP2, FHOD1, FIBP,
FIGNL1, FIRRM, FIS1, FKBP1A, FKBP1A-SDCBP2, FKBP2, FKBP3, FKBP4, FLAD1, FLII, FLJ37035, FLJ42351, FLNB, FLYWCH2, FMC1, FMN1, FMO9P, FNDC3B, FNTB, FOS, FOSB, FOSL1, FOSL2, FOXA1, FOXH1,
FOXJ3, FOXO3, FRAS1, FRAT2, FREM2, FRG1, FRG1BP, FRS2, FRYL, FTH1, FUBP1, FUBP3, FUNDC2, FUT8, FZD6, G2E3, G6PC3, G6PD, GABARAPL2, GABPB1, GABPB1-IT1, GABPB2, GADD45A, GADD45B, GADD45G,
GAK, GALE, GALK1, GALNT4, GAN, GANAB, GAPDH, GAR1, GARS1, GART, GAS2L3, GAS5, GATAD1, GATAD2A, GATD3, GBA1, GBE1, GCAT, GCC1, GCC2, GCDH, GCH1, GCLC, GDAP1, GDAP2,
GDE1, GDF15, GDF9, GDI2, GDPGP1, GEMIN2, GEMIN5, GEMIN8P4, GEN1, GET4, GFM1, GFM2, GFOD2, GFRA1, GGA3, GGCX, GGH, GGNBP2, GGPS1, GID8, GIN1, GINS1, GJA10, GLA, GLCCI1,
GLE1, GLG1, GLMN, GLOD4, GLRX2, GLRX3, GLRX5, GLS, GLT8D1, GLUD1, GLYR1, GMEB2, GMFB, GMPPA, GMPS, GNA13, GNAI3, GNG3, GNL2, GNL3, GNPNAT1, GNS, GOLGA1, GOLGA2, GOLGA3,
GOLGA4, GOLGA5, GOLGA8B, GOLGB1, GOLIM4, GOLPH3, GOLT1B, GON7, GOSR2, GOT1, GPAA1, GPAM, GPATCH1, GPATCH11, GPATCH2, GPATCH4, GPBP1L1, GPD2, GPN1, GPN2, GPN3, GPR107, GPR137C, GPR158, GPR180,
GPR19, GPR78, GPRC5A, GPRC5C, GPS2, GREB1, GRHL2, GRHPR, GRK4, GRN, GRPEL2, GRWD1, GSE1, GSK3A, GSK3B, GSPT1, GSS, GSTCD, GSTO2, GSTP1, GSTZ1, GTF2A1, GTF2H1, GTF2H3, GTF2I,
GTF3C2, GTF3C3, GTF3C4, GTF3C5, GTF3C6, GTPBP10, GTPBP2, GTPBP4, GTSE1, GTSE1-DT, GTSF1L, GUCA2A, H1-10, H1-10-AS1, H1-2, H1-3, H1-4, H1-5, H2AC11, H2AC12, H2AC13, H2AC14, H2AC15, H2AC16, H2AC17,
H2AC20, H2AC21, H2AC25, H2AC4, H2AC6, H2AC7, H2AC8, H2AJ, H2AX, H2AZ1, H2AZ2, H2BC10, H2BC11, H2BC12, H2BC13, H2BC14, H2BC15, H2BC17, H2BC18, H2BC21, H2BC26, H2BC3, H2BC4, H2BC5, H2BC7,
H2BC8, H2BC9, H3-3B, H3C1, H3C10, H3C12, H3C13, H3C2, H3C3, H3C4, H3C6, H3C7, H3C8, H4C1, H4C11, H4C12, H4C16, H4C2, H4C3, H4C4, H4C5, H4C6, H4C8, HACD2, HACL1,
HADHA, HADHB, HAGH, HARBI1, HARS1, HARS2, HASPIN, HAT1, HAUS2, HAUS4, HAUS6, HAUS7, HAUS8, HBP1, HCFC1R1, HCFC2, HCG18, HDAC11, HDDC3, HEATR1, HEATR5A, HEATR5B, HEBP2, HECTD3, HELLS,
HELQ, HELZ, HERC1, HERC4, HERPUD1, HERPUD2, HES1, HEXA, HEXA-AS1, HEXB, HEXIM1, HGS, HIF1A, HIGD2A, HIGD2B, HILPDA, HINT1, HIPK1, HIRA, HIRIP3, HJURP, HMBS, HMGB1, HMGB2, HMGN1,
HMGN2, HMGN4, HMMR, HMOX2, HNRNPA0, HNRNPA1, HNRNPA1L2, HNRNPA1P10, HNRNPA2B1, HNRNPA3, HNRNPAB, HNRNPC, HNRNPD, HNRNPDL, HNRNPF, HNRNPH1, HNRNPH2, HNRNPH3, HNRNPK, HNRNPLL, HNRNPR, HNRNPU, HNRNPUL2, HNRNPUL2-BSCL2, HOMEZ,
HOXB4, HPCA, HPD, HPF1, HPS3, HPS5, HROB, HSCB, HSD17B10, HSDL1, HSP90AA1, HSP90AB1, HSP90B1, HSPA14, HSPA1L, HSPA4, HSPA5, HSPA8, HSPA9, HSPB1, HSPB8, HSPBAP1, HSPBP1, HSPD1, HSPE1,
HSPE1-MOB4, HSPH1, HTR5A, HTRA2, HYKK, HYOU1, IAH1, IARS1, IARS2, IBTK, ICA1L, ID1, ID2, ID3, IDE, IDH1, IDI1, IER2, IER3, IER5, IER5L, IFI27L1, IFNGR2, IFT140, IFT20,
IFT22, IFT38, IFT43, IFT46, IFT56, IFT80, IGF1R, IGFL4, IGHMBP2, IGSF9, IK, IKBIP, IKBKG, IKZF5, IL13RA1, IL22RA2, ILF2, ILK, IMMT, IMP3, IMP4, IMPDH2, INCENP, ING2, ING5,
INKA2, INO80, INO80E, INPP5K, INPPL1, INSIG1, INSM2, INTS12, INTS13, INTS14, INTS5, INTS6, INTS7, INTS8, INVS, IPMK, IPO13, IPO4, IPO7, IPPK, IQCH, IQCK, IQGAP3, IRAG1-AS1, IREB2,
IRF1, IRF2BP2, IRF2BPL, IRF3, IRS1, IRX5, ISCA1, ISCA2, ISCU, ISG20, ISOC1, IST1, ISY1, ISY1-RAB43, ITFG2, ITGA3, ITGAV, ITGB1, ITGB1BP1, ITGB2, ITGB4, ITGB5, ITPA, ITPKC, ITPR1,
IVNS1ABP, IWS1, JADE1, JADE2, JAGN1, JAK2, JARID2, JKAMP, JMJD1C, JMJD4, JMJD6, JMJD8, JMY, JPT1, JTB, JUN, JUNB, JUND, JUP, KANSL2, KANSL3, KARS1, KAT2B, KAT6A, KAT7,
KAZALD1, KBTBD2, KCNAB2, KCNC1, KCNG3, KCNH6, KCNJ13, KCNK12, KCNK5, KCNK6, KCTD11, KCTD13, KCTD15, KCTD18, KCTD3, KCTD5, KCTD9, KDM4C, KDM5A, KDM5B, KDM7A, KDSR, KEAP1, KGD4, KIAA0586,
KIAA0753, KIAA0825, KIAA1143, KICS2, KIF11, KIF14, KIF15, KIF18A, KIF18B, KIF20A, KIF20B, KIF23, KIF24, KIF2A, KIF2C, KIF4A, KIF5B, KIF9, KIFBP, KIFC2, KITLG, KLC1, KLF10, KLF6, KLHDC2,
KLHDC4, KLHL12, KLHL18, KLHL20, KLHL24, KLHL7, KLLN, KMO, KMT2E, KMT5A, KMT5B, KNL1, KNOP1, KNSTRN, KNTC1, KPNA1, KPNA2, KPNA4, KPNA5, KPNB1, KRABD5, KRI1, KRIT1, KRT19, KRT24,
KRT8, KRT80, KRTAP3-1, KRTAP3-2, KRTCAP3, KYAT1, L1CAM, L2HGDH, L3HYPDH, LACTB2, LAMC1, LAMTOR5, LANCL2, LAP3, LAPTM4A, LARP4, LARP7, LARS1, LATS1, LCA5L, LCMT2, LCORL, LDAF1, LDHA, LDLR,
LDLRAD1, LEMD3, LENG1, LENG9, LGALS8, LIAS, LIG1, LIMS1, LIN52, LIN54, LIN7A, LIN7C, LIN9, LINC00052, LINC00111, LINC00273, LINC00323, LINC00324, LINC00471, LINC00612, LINC00862, LINC01465, LINC01547, LINC01555, LINS1,
LIX1L, LLGL2, LLPH, LMAN2, LMBR1L, LMLN, LMNB1, LNP1, LNPEP, LNPK, LNX1, LNX2, LOC100128164, LOC100128361, LOC100128398, LOC100129361, LOC100130264, LOC100130880, LOC100130987, LOC100132356, LOC100133315, LOC100270746, LOC100272217, LOC100287036, LOC100287042,
LOC100288181, LOC100288748, LOC100288842, LOC100288846, LOC100289230, LOC100289361, LOC100289495, LOC100294362, LOC100379224, LOC100506083, LOC100506469, LOC100507217, LOC100507250, LOC100507373, LOC100507462, LOC100507501, LOC100507564, LOC100630918, LOC148709, LOC150776, LOC153684, LOC155060, LOC256880, LOC257396, LOC283335,
LOC284080, LOC339874, LOC344967, LOC374443, LOC389247, LOC399815, LOC440600, LOC644961, LOC647323, LOC652276, LOC728323, LOC728613, LOC81691, LOH12CR2, LONP2, LPCAT3, LRATD2, LRCH1, LRCH3, LRCH4, LRP10, LRP6, LRP8, LRPPRC, LRR1,
LRRC1, LRRC27, LRRC28, LRRC41, LRRC46, LRRC47, LRRC49, LRRC57, LRRC58, LRRC59, LRRC8A, LRRD1, LRSAM1, LRTOMT, LSG1, LSM14A, LSM14B, LSM3, LSM5, LSMEM1, LSR, LSS, LTAP1, LTO1, LTV1,
LUC7L, LUC7L2, LURAP1L, LYAR, LYPD6, LYRM1, LYRM2, LYRM4, LYSMD1, LZIC, LZTS2, M6PR, MACC1, MACO1, MACROD1, MAD2L1, MAD2L1BP, MADD, MAEA, MAF1, MAFB, MAGEF1, MAGOH, MAGOHB, MAIP1,
MAK16, MAL2, MALAT1, MALSU1, MAML1, MAML3, MAN1A2, MAN1B1, MAN2A1, MAN2C1, MANBAL, MAP2K5, MAP3K1, MAP3K11, MAP3K7, MAP3K8, MAP7, MAPDA, MAPK1IP1L, MAPK6, MAPK7, MAPK8IP2, MARCHF10, MARCHF6, MARCHF7,
MARS1, MARS2, MASTL, MAT2A, MATCAP2, MATR3, MAU2, MAVS, MAX, MAZ, MB21D2, MBD5, MBD6, MBLAC2, MBNL1, MBTD1, MBTPS1, MBTPS2, MC1R, MCCC1, MCCC2, MCEE, MCL1, MCM10, MCM2,
MCM3, MCM3AP, MCM3AP-AS1, MCM4, MCM6, MCM7, MCM8, MCMBP, MCTS2, MDC1, MDH1, MDH1B, MDH2, MDM2, MDN1, MED11, MED12L, MED18, MED19, MED20, MED22, MED23, MED25, MED26, MED28,
MED30, MED4, MEF2D, MEIG1, MEIS1, MELK, MEMO1, MEPCE, MEST, METAP1D, METAP2, METTL1, METTL15, METTL16, METTL17, METTL18, METTL21A, METTL23, METTL26, METTL2A, METTL3, METTL4, METTL8, METTL9, MFAP1,
MFSD1, MFSD11, MGA, MGAT1, MGAT2, MGC72080, MGME1, MGP, MIA2, MID1IP1, MIDEAS, MIER1, MIF4GD, MIGA2, MIIP, MIMS1, MINDY1, MINDY2, MINPP1, MIPEP, MIR1181, MIR1229, MIR1292, MIR130B, MIR1469,
MIR1538, MIR191, MIR1915, MIR1915HG, MIR2110, MIR22, MIR22HG, MIR23A, MIR23AHG, MIR24-2, MIR27A, MIR301B, MIR3143, MIR3153, MIR3175, MIR3189, MIR324, MIR3615, MIR3651, MIR3652, MIR3655, MIR3656, MIR3912, MIR3913-1, MIR3913-2,
MIR3917, MIR3936HG, MIR425, MIR4258, MIR4426, MIR4429, MIR4434, MIR4453, MIR4453HG, MIR4472-2, MIR4482, MIR4492, MIR4505, MIR4515, MIR4519, MIR4530, MIR4638, MIR4648, MIR4651, MIR4658, MIR4665, MIR4678, MIR4707, MIR4729, MIR4734,
MIR4754, MIR4761, MIR4784, MIR554, MIR563, MIR611, MIR618, MIR636, MIR659, MIR7-3, MIR7-3HG, MIR933, MIRLET7I, MIS12, MIS18A, MIS18BP1, MISP, MITD1, MKI67, MKKS, MKRN2, MLEC, MLF2, MLLT11, MLLT6,
MLPH, MLST8, MLYCD, MMGT1, MMS19, MMUT, MND1, MNS1, MNT, MOB1A, MOB2, MOB4, MOCS2, MOCS3, MOK, MON1A, MON1B, MON2, MORF4L2, MORN1, MOSMO, MOSPD1, MOSPD2, MOSPD3, MPHOSPH10,
MPHOSPH8, MPPE1, MPV17, MPV17L2, MRE11, MRFAP1, MRM2, MRM3, MRNIP, MROH8, MRPL1, MRPL10, MRPL12, MRPL16, MRPL17, MRPL18, MRPL20, MRPL21, MRPL24, MRPL27, MRPL3, MRPL30, MRPL33, MRPL35, MRPL36

Gene list: SIN3A_MCF-7_hg19_2
